# palmitoleyl hydrolase activity

Organism: Gallus gallus
Source: Gene Ontology annotations
Aspect: molecular function
Evidence codes: IEA electronic annotation

Catalysis of a hydrolase reaction that removes a palmitoleyl moiety, a 16-carbon monounsaturated fatty acid (C16:1), from some substrate.

Genes annotated directly (1):
- NOTUM (NOTUM, palmitoleoyl-protein carboxylesterase): enables, IEA

Identifier: GO:1990699
Parent terms: is a carboxylic ester hydrolase activity
